Organism: Schizosaccharomyces pombe
Source: PomBase single-locus phenotype annotations

Genes whose perturbation gives this phenotype (2):
- idh1 (isocitrate dehydrogenase (NAD(+)) Idh1): glu3- (unknown, Not assayed or wild type, cell growth assay) PMID:7903653
- idh2 (isocitrate dehydrogenase (NAD(+)) Idh2): glu2- (unknown, Not assayed or wild type, cell growth assay) PMID:7903653

Phenotype: abolished cell population growth on alanine nitrogen source
A vegetative cell population growth phenotype in which a cell population does not grow in a medium containing alanine as the nitrogen source.
Identifier: FYPO:0008022
Synonyms: abolished vegetative cell population growth on alanine nitrogen source; cell population growth on alanine nitrogen source abolished
Parent terms: is a abolished vegetative cell population growth
